Organism: Homo sapiens
Source: ChEA3, ARCHS4 co-expression library
Content: the 300 genes whose expression follows the factor's most closely across public RNA-seq samples

Co-expressed genes (300):
ZFP42 NANOG PRDM14 ZBTB8B NLRP2 ZNF793 ZNF716 ZBTB8A FAM221A ZNF850 TCF23 APELA GEMIN6 ZNF556 TCF7L1 GLB1L3 PPP1R9B CA5A PSPN LIN28A PKD1L2 HERC2P5 NPFFR1 HERC2P8 TLN1
HCAR1 ZNF665 SDF4 ZNF99 ZNF554 SEMA6A ATP1A4 ZNF713 TRIM71 EHBP1L1 BLTP2 VRTN TYRO3 ZNF738 NMNAT1 DPRX SLC25A16 MINK1 MORN3 ZNF891 PIF1 TLCD2 TRIM60 IZUMO2 GJC1
APH1A ZBTB3 ISY1-RAB43 ZNF506 FAM120A PCDHA9 CENPB ARHGEF2 MARVELD3 ACOXL CFAP92 ORC6 AP4S1 MYH9 MRPS17P1 MGAT4B TMEM266 KIR3DX1 TRIM73 ZNF774 ZIM3 PDCD6IPP2 ZNF674 CECR2 MOGAT3
CHPF2 PRR19 PPP6R1 NUCB1 F2RL3 GRINA DNAJC5 ANXA6 TMEM105 CCNB3P1 CENPK CAPNS1 MSN TRIM61 ARID3B TRIML2 TSLIG3C ZNF8 MTND4P30 SLC52A1 OR7D2 CHMP4B AKT1 CATSPERG PPP5D1P
XPNPEP3 SH3BP5L ZNF320 ALPG ADGRD2 SPC25 SKA1 ACBD7 SZRD1 LRRC36 ZNF681 TLE5 RAB1B PICALM TMC7 ZNF785 ATXN7L3 INPPL1 BNIP3P37 HUNK PCBD2 ZNF843 PDE4C ZNF626 SLC36A2
PCDHGA6 SLC35E3 RNFT2 ANAPC2 KLRG2 TMEM259 SLC26A8 RPS6KA5 MPV17L PLEKHD1 P2RX5-TAX1BP3 ABHD12B SALL4 ZSCAN10 KCTD19 CYP2S1 MGAT4C P4HB LYRM4 SEC61A1 OLA1P2 GTF2IRD2 SLC38A7 RAB5C CEACAM22P
SUN2 ZNF445 TAOK2 CCDC150 ZNF726 SLC9A4 POLR1G PRKACA OGFR EFCAB11 MTPN FBRS RPAIN KLF13 ACTR2 FLII KIF6 NOL9 ZNF90 LYPD5 KNOP1 FAM124A ZNF70 FOXL2NB ZNF667
MCF2L2 CYP27C1 LRRC57 ZYG11A MOGS LHFPL5 U2AF2 KHNYN GRK2 PLXNB2 ZKSCAN3 SPIRE2 ZNF675 POU5F1 NEK5 ZNF969P CHD3 NLRP7 TCEANC2 GANAB TERB1 NOP9 LGALS16 CIC TENT5B
ZNF486 POLN BCAS4 GINS4 LRP10 PCDHB1 ZBTB7B VASH2 C13orf42 ZNF273 PPP1R12C PIEZO1 BNIP3P28 GNB1 ZNF826P ARHGDIA PTGR2 NFE2L1 ACADVL WNT9B DRAXIN LAMP1 TBC1D9B ACKR2 ANKRD52
ZNF829 MBD2 TRIM25 CHRNA7 IPO5P1 STPG1 OLA1P3 RBPMS2 SEPTIN9 DRC8 TRIM72 VENTXP4 OPHN1 LRRD1 SFXN2 MTA3 IFT22 DZANK1 HAP1 ZNF431 FUT1 BAG6 KHDC1L ZNF814 ZNF382
ACTG1P9 GNAI2 KCNG4 CNR2 STAT6 SLC22A11 DAND5 CMC2 ELF4 HDGF LENG8 RAB35 PCDHA4 SBNO2 ZNF490 IGF2R FOXR1 LASP1 DMC1 WDR1 LINC02210 DNMT3B MTFMT NUGGC TMEM68
PLEKHM2 PPP3R1 USHBP1 CANT1 PKM IDO2 ABHD1 ZNF557 LRRC74B ZNF157 CABP4 HNRNPUL2-BSCL2 TMEM213 NANOGP1 DNAJB2 PINLYP PNPLA6 FAM227A AMD1P4 MAPKAPK2 UPF1 GNB2 ANXA11 PRSS40A MEIOC

Transcription factor: FOXI3 (forkhead box I3)
